NCBP2 (Homo sapiens): relations recorded in curated interaction databases

NCBP2 interacts with AATF (BioGRID) [PMID 31363146]; ABLIM1 (IntAct) [PMID 32960270]; ACADM (IntAct) [PMID 32960270]; ACE2 (BioGRID) [PMID 36057605]; ACIN1 (IntAct) [PMID 32960270]; ADAR (IntAct) [PMID 32960270]; ADPRS (BioGRID) [PMID 26344197]; AGO2 (BioGRID) [PMID 35831314]; AHNAK (IntAct) [PMID 32960270]; ALYREF (IntAct) [PMID 32960270]; ANKRD17 (IntAct) [PMID 32960270]; ANXA2 (IntAct) [PMID 32960270]; AQR (BioGRID) [PMID 29395067]; ARGLU1 (IntAct) [PMID 30698747, 32960270]; ATG16L1 (BioGRID) [PMID 30196744]; AURKA (BioGRID) [PMID 32989298]; BABAM1 (IntAct) [PMID 26382858]; BAG2 (IntAct) [PMID 32960270]; BCLAF1 (IntAct) [PMID 32960270]; BMI1 (IntAct/BioGRID) [PMID 24457600, 34316702]; BRD4 (BioGRID) [PMID 32416067]; BUB3 (IntAct) [PMID 32960270]; C1orf35 (IntAct) [PMID 32960270]; C4BPA (IntAct) [PMID 26382858]; CAD (IntAct) [PMID 32960270].
NCBP2 interacts with CALML5 (IntAct) [PMID 32960270]; CAND1 (IntAct/BioGRID) [PMID 21145461]; CANX (IntAct/BioGRID) [PMID 29568061, 32960270]; CASP14 (IntAct) [PMID 32960270]; CBR1 (IntAct/BioGRID) [PMID 26496610]; CCAR1 (IntAct) [PMID 32960270]; CCDC8 (BioGRID) [PMID 31343991]; CCT8 (IntAct) [PMID 32960270]; CDC5L (IntAct) [PMID 32960270]; CDCA5 (BioGRID) [PMID 31010829]; CFTR (IntAct/BioGRID) [PMID 26618866]; CHERP (IntAct) [PMID 32960270]; CKAP4 (IntAct) [PMID 32960270]; COLGALT1 (IntAct) [PMID 32960270]; CPSF6 (BioGRID) [PMID 35271311]; CSF1 (IntAct) [PMID 26382858]; CSNK1A1 (IntAct) [PMID 32960270]; CT45A2 (IntAct) [PMID 26382858]; CTIF (BioGRID) [PMID 35831314]; CUL1 (IntAct/BioGRID) [PMID 21145461]; CUX1 (IntAct) [PMID 26382858]; DCD (IntAct) [PMID 32960270]; DCUN1D5 (BioGRID) [PMID 35831314]; DDX20 (IntAct) [PMID 26382858]; DDX21 (IntAct/BioGRID) [PMID 32960270, 35271311].
NCBP2 interacts with DDX27 (IntAct) [PMID 32960270]; DDX39B (IntAct/BioGRID) [PMID 17190602, 32960270]; DDX42 (IntAct) [PMID 32960270]; DDX46 (IntAct) [PMID 32960270]; DDX5 (IntAct) [PMID 32960270]; DHX15 (IntAct) [PMID 32960270]; DHX30 (IntAct) [PMID 32960270]; DNAJA1 (IntAct) [PMID 32960270]; DSC1 (IntAct) [PMID 32960270]; DSC2 (IntAct) [PMID 32960270]; DSG2 (IntAct) [PMID 32960270]; DYRK2 (IntAct/BioGRID) [PMID 32707033]; E2F4 (BioGRID) [PMID 35253629]; EEF1G (IntAct) [PMID 32960270]; EEF2 (IntAct) [PMID 32960270]; EFTUD2 (IntAct) [PMID 32960270]; EIF2S3 (IntAct) [PMID 32960270]; EIF3B (BioGRID) [PMID 35831314]; EIF3J (IntAct) [PMID 26382858]; EIF4A1 (IntAct) [PMID 32960270]; EIF4A3 (IntAct/BioGRID) [PMID 26382858, 32960270, 35831314]; EIF4E (BioGRID) [PMID 35831314]; EIF4E2 (IntAct) [PMID 26382858]; EIF4G1 (BIND/IntAct/HPRD) [PMID 15361857]; EIF5 (HPRD) [PMID 11331597].
NCBP2 interacts with ELL (IntAct/BioGRID) [PMID 26496610]; ESR1 (IntAct/BioGRID) [PMID 31527615]; ESR2 (BioGRID) [PMID 29509190]; EZH2 (BioGRID) [PMID 27634302]; FBL (IntAct) [PMID 32960270]; FBXW8 (BioGRID) [PMID 31343991]; FIP1L1 (IntAct) [PMID 32960270]; FUS (IntAct) [PMID 32960270]; FZR1 (BioGRID) [PMID 33306668]; GANAB (IntAct) [PMID 32960270]; GAPDH (IntAct) [PMID 32960270]; GDI1 (IntAct) [PMID 26382858]; GDI2 (IntAct) [PMID 26382858]; GNL3 (IntAct) [PMID 32960270]; H1-3 (IntAct) [PMID 32960270]; H2AC12 (IntAct) [PMID 32960270]; H2BC21 (IntAct) [PMID 32960270]; H4C1 (IntAct/BioGRID) [PMID 30804502, 32960270]; H4C11 (IntAct/BioGRID) [PMID 30804502, 32960270]; H4C12 (IntAct/BioGRID) [PMID 30804502, 32960270]; H4C13 (IntAct/BioGRID) [PMID 30804502, 32960270]; H4C14 (IntAct/BioGRID) [PMID 30804502, 32960270]; H4C15 (IntAct/BioGRID) [PMID 30804502, 32960270]; H4C16 (IntAct/BioGRID) [PMID 30804502, 32960270]; H4C2 (IntAct/BioGRID) [PMID 30804502, 32960270].
NCBP2 interacts with H4C3 (IntAct/BioGRID) [PMID 30804502, 32960270]; H4C4 (IntAct/BioGRID) [PMID 30804502, 32960270]; H4C5 (IntAct/BioGRID) [PMID 30804502, 32960270]; H4C6 (IntAct/BioGRID) [PMID 30804502, 32960270]; H4C8 (IntAct/BioGRID) [PMID 30804502, 32960270]; H4C9 (IntAct/BioGRID) [PMID 30804502, 32960270]; HLTF (IntAct) [PMID 32960270]; HNF4A (BIND) [PMID 14988562]; HNRNPA3 (IntAct) [PMID 32960270]; HNRNPAB (IntAct) [PMID 32960270]; HNRNPC (IntAct) [PMID 32960270]; HNRNPD (IntAct) [PMID 32960270]; HNRNPF (IntAct/BioGRID/HPRD) [PMID 9111328, 32960270]; HNRNPH1 (IntAct/BioGRID/HPRD) [PMID 9111328, 32960270]; HNRNPH3 (IntAct) [PMID 32960270]; HNRNPK (IntAct) [PMID 32960270]; HNRNPL (IntAct) [PMID 32960270]; HNRNPR (IntAct) [PMID 32960270]; HNRNPU (IntAct) [PMID 32960270]; HNRNPUL1 (IntAct) [PMID 32960270]; HNRNPUL2 (IntAct) [PMID 32960270]; HSP90AA1 (IntAct) [PMID 32960270]; HSPA5 (IntAct) [PMID 32960270]; HSPB1 (IntAct) [PMID 32960270]; HTATSF1 (IntAct) [PMID 32960270].
NCBP2 interacts with IARS1 (IntAct) [PMID 32960270]; ICE1 (IntAct/BioGRID) [PMID 26496610]; ICE2 (BioGRID) [PMID 29395067]; IDE (IntAct) [PMID 26382858]; IKBKE (IntAct) [PMID 17353931]; ILF3 (IntAct) [PMID 32960270]; IMPDH2 (IntAct) [PMID 32960270]; INA (IntAct) [PMID 32960270]; IQGAP1 (IntAct) [PMID 32960270]; KHSRP (IntAct) [PMID 32960270]; KIF14 (BioGRID) [PMID 31586073]; KPNA1 (IntAct/BioGRID) [PMID 24981860, 26382858, 32960270]; KPNA2 (IntAct/DIP/BioGRID) [PMID 19668212, 24981860, 26496610, 32960270]; KPNA3 (IntAct/BioGRID) [PMID 26382858, 26496610, 29395067, 32960270]; KPNA4 (IntAct/BioGRID) [PMID 24981860, 26496610]; KPNA6 (IntAct/BioGRID) [PMID 26496610, 32960270]; KPNB1 (IntAct/DIP) [PMID 19668212, 32960270]; LARP7 (BioGRID) [PMID 26725010, 29845934]; LENG1 (IntAct/BioGRID) [PMID 26496610]; LIN28A (BioGRID) [PMID 24778252]; LIN28B (BioGRID) [PMID 24778252]; LONP1 (IntAct) [PMID 32960270]; LZTS2 (IntAct/BioGRID) [PMID 25416956]; MARS1 (IntAct) [PMID 32960270]; MATR3 (IntAct) [PMID 32960270].
NCBP2 interacts with MAX (BIND) [PMID 12808131]; MFAP1 (IntAct) [PMID 32960270]; MTREX (IntAct/BioGRID) [PMID 26496610, 32960270]; MYC (BIND/IntAct/BioGRID) [PMID 12808131, 26496610, 35013218]; MYCN (BioGRID) [PMID 35013218]; MYH7B (IntAct/BioGRID) [PMID 26496610]; MYO1E (IntAct) [PMID 32960270]; NAT10 (IntAct) [PMID 32960270]; NCBP1 (BIND/IntAct/DIP/BioGRID/HPRD) [PMID 7478990, 10786834, 11545740, 12374755, 12434151, 12454499 and 18 more]; NCBP2AS2 (IntAct/BioGRID) [PMID 26496610]; NCBP3 (IntAct/BioGRID) [PMID 26382858, 29395067, 32960270]; NELFA (IntAct/BioGRID) [PMID 26382858, 29395067]; NELFB (IntAct) [PMID 26382858, 32960270]; NELFCD (IntAct) [PMID 26382858]; NELFE (IntAct/BioGRID) [PMID 26382858, 26496610, 32960270]; NOL6 (IntAct) [PMID 32960270]; NONO (IntAct) [PMID 32960270]; NOP2 (IntAct) [PMID 32960270]; NOP56 (IntAct) [PMID 32960270]; NOP58 (IntAct) [PMID 32960270]; NPM1 (IntAct) [PMID 32960270]; NR2C2 (BioGRID) [PMID 30463901]; NUP133 (IntAct) [PMID 32960270]; NUP153 (IntAct) [PMID 32960270]; NUP205 (IntAct) [PMID 32960270].
NCBP2 interacts with NUP50 (IntAct/BioGRID) [PMID 24981860]; NUP93 (IntAct) [PMID 32960270]; NUP98 (IntAct/BioGRID) [PMID 26496610, 32960270]; ODF2 (IntAct) [PMID 35709258]; PABPC1 (IntAct/DIP) [PMID 23665581, 32960270]; PABPC4 (IntAct) [PMID 32960270]; PABPN1 (IntAct) [PMID 32960270]; PARP1 (IntAct) [PMID 32960270]; PCBP1 (IntAct) [PMID 32960270]; PCBP2 (IntAct) [PMID 32960270]; PCIF1 (BioGRID) [PMID 29395067]; PHAX (IntAct/BioGRID/HPRD) [PMID 10786834, 24981860, 26382858, 26496610, 29395067, 32960270 and 1 more]; PHB1 (BioGRID) [PMID 27025967]; PHB2 (IntAct) [PMID 32960270]; PLEKHA4 (BioGRID) [PMID 31091453]; PLOD1 (IntAct) [PMID 32960270]; PNO1 (BioGRID) [PMID 35831314]; POLDIP3 (BioGRID) [PMID 29395067]; POLR1F (BioGRID) [PMID 35831314]; POLR2A (BioGRID) [PMID 29395067]; POLR2B (BioGRID) [PMID 29395067]; PPIB (IntAct) [PMID 32960270]; PPRC1 (IntAct/BioGRID) [PMID 26382858, 26496610]; PRP4K (IntAct/BioGRID) [PMID 26496610, 29395067]; PRPF19 (IntAct) [PMID 32960270].
NCBP2 interacts with PRPF40A (IntAct) [PMID 32960270]; PRPF6 (IntAct) [PMID 32960270]; PRPF8 (IntAct) [PMID 32960270]; PRR12 (IntAct) [PMID 26382858]; PSMD2 (IntAct) [PMID 32960270]; PTBP1 (IntAct) [PMID 32960270]; PTBP3 (BioGRID) [PMID 29395067]; RAB11A (IntAct/BioGRID) [PMID 29568061]; RAB5C (IntAct) [PMID 26382858]; RACK1 (IntAct) [PMID 32960270]; RAF1 (BioGRID) [PMID 36244648]; RAN (BioGRID/HPRD) [PMID 10786834, 35831314]; RBBP6 (BioGRID) [PMID 29395067]; RBM10 (IntAct) [PMID 32960270]; RBM14 (IntAct) [PMID 32960270]; RBM25 (IntAct) [PMID 32960270]; RBM3 (BioGRID) [PMID 26472337]; RBM39 (BioGRID) [PMID 35271311]; RBM4 (IntAct) [PMID 32960270]; RBM42 (BioGRID) [PMID 35271311]; RBM7 (IntAct/BioGRID) [PMID 26382858, 26496610]; RBM8A (IntAct/BioGRID) [PMID 16452507, 32960270, 35271311]; RBMX (IntAct) [PMID 32960270]; RC3H1 (BioGRID) [PMID 30209976]; RC3H2 (BioGRID) [PMID 30209976].
NCBP2 interacts with RECQL4 (BioGRID) [PMID 29229926]; RECQL5 (IntAct) [PMID 26382858]; RNF20 (BioGRID) [PMID 29395067]; RNF40 (BioGRID) [PMID 29395067]; RNMT (BioGRID) [PMID 35831314]; RPL10 (IntAct/BioGRID) [PMID 26496610, 32960270]; RPL13 (IntAct) [PMID 32960270]; RPL23 (IntAct) [PMID 32960270]; RPL23A (IntAct) [PMID 32960270]; RPL24 (IntAct) [PMID 32960270]; RPL27 (IntAct) [PMID 32960270]; RPL3 (IntAct) [PMID 32960270]; RPL37 (IntAct) [PMID 26382858]; RPL7 (IntAct) [PMID 32960270]; RPLP0 (IntAct) [PMID 32960270]; RPS11 (IntAct) [PMID 32960270]; RPS14 (IntAct) [PMID 32960270]; RPS18 (IntAct) [PMID 32960270]; RPS20 (IntAct) [PMID 32960270]; RPS25 (IntAct) [PMID 32960270]; RPS27 (IntAct) [PMID 32960270]; RPS27A (IntAct) [PMID 32960270]; RPS3 (IntAct) [PMID 32960270]; RPS3A (IntAct) [PMID 32960270]; RPS4X (IntAct) [PMID 32960270].
NCBP2 interacts with RPS8 (IntAct) [PMID 32960270]; RUVBL1 (IntAct) [PMID 32960270]; RUVBL2 (IntAct) [PMID 32960270]; SAFB (IntAct) [PMID 32960270]; SAFB2 (IntAct) [PMID 32960270]; SART1 (IntAct) [PMID 32960270]; SEH1L (IntAct) [PMID 26382858]; SERBP1 (IntAct) [PMID 26382858]; SERPINB12 (IntAct) [PMID 32960270]; SERPINH1 (IntAct) [PMID 32960270]; SF1 (IntAct) [PMID 26420826]; SF3A1 (BioGRID) [PMID 35271311]; SF3A2 (IntAct/BioGRID) [PMID 17332742]; SF3A3 (IntAct) [PMID 32960270]; SF3B1 (IntAct) [PMID 32960270]; SF3B2 (IntAct) [PMID 32960270]; SF3B3 (IntAct) [PMID 32960270]; SFPQ (IntAct) [PMID 32960270]; SLC25A1 (IntAct) [PMID 26382858]; SLC25A6 (IntAct) [PMID 32960270]; SMG1 (IntAct/BioGRID) [PMID 16452507]; SMU1 (IntAct) [PMID 32960270]; SNCA (IntAct/BioGRID) [PMID 26496610]; SNRNP200 (IntAct) [PMID 32960270]; SNRNP70 (BioGRID) [PMID 29802200].
NCBP2 interacts with SNRPA (IntAct/BioGRID) [PMID 24981860, 35271311]; SNRPA1 (IntAct) [PMID 32960270]; SNRPB (IntAct/BioGRID) [PMID 32960270, 35271311]; SNRPC (BioGRID) [PMID 35271311]; SNRPD2 (IntAct) [PMID 32960270]; SNRPD3 (IntAct) [PMID 32960270]; SNRPF (BioGRID) [PMID 35271311]; SOD1 (IntAct) [PMID 26496610]; SON (IntAct) [PMID 32960270]; SOX2 (BioGRID) [PMID 34732716]; SPART (IntAct) [PMID 26382858]; SPEN (BioGRID) [PMID 29395067]; SRPK2 (IntAct/BioGRID) [PMID 32707033]; SRRT (IntAct/BioGRID) [PMID 24981860, 26382858, 29395067, 32960270]; SRSF6 (IntAct/BioGRID) [PMID 29395067, 32960270]; SRSF7 (IntAct) [PMID 32960270]; SRSF9 (IntAct) [PMID 32960270]; SSRP1 (BioGRID) [PMID 35271311]; STK26 (IntAct) [PMID 26382858]; STX3 (IntAct/BioGRID) [PMID 26496610]; SUN2 (IntAct) [PMID 26382858]; SUPT16H (IntAct) [PMID 32960270]; SUPT5H (BioGRID) [PMID 35271311]; SUZ12 (BioGRID) [PMID 27634302]; SYNCRIP (BioGRID) [PMID 26344197].
NCBP2 interacts with TAF1 (BIND) [PMID 12808131]; TARS3 (IntAct/BioGRID) [PMID 26496610]; TBL3 (IntAct) [PMID 32960270]; TGM3 (IntAct) [PMID 32960270]; THOC5 (IntAct) [PMID 26382858]; THRAP3 (IntAct) [PMID 32960270]; TIPARP (IntAct/BioGRID) [PMID 24981860]; TMPO (IntAct) [PMID 32960270]; TNIP2 (BioGRID) [PMID 27609421]; TOP1 (BioGRID) [PMID 35271311]; TOP2A (IntAct) [PMID 32960270]; TOP2B (IntAct) [PMID 32960270]; TP53 (IntAct) [PMID 32960270]; TRIM28 (IntAct) [PMID 32960270]; TRIP13 (IntAct) [PMID 32960270]; TUBA1C (IntAct) [PMID 32960270]; U2AF1 (IntAct) [PMID 32960270]; U2SURP (IntAct) [PMID 32960270]; UBA5 (IntAct/BioGRID) [PMID 26496610]; UPF1 (IntAct/DIP/BioGRID) [PMID 19417104, 23665581, 32960270]; USP48 (BioGRID) [PMID 26344197, 33903120]; VCP (IntAct) [PMID 32960270]; VDAC2 (IntAct) [PMID 32960270]; WAC (BioGRID) [PMID 29395067]; WWP2 (BioGRID) [PMID 31048545].
NCBP2 interacts with XPO1 (BioGRID/HPRD) [PMID 10786834, 26673895, 35831314]; XRCC5 (IntAct) [PMID 32960270]; XRCC6 (IntAct) [PMID 32960270]; XRN2 (IntAct) [PMID 32960270]; YBX1 (IntAct) [PMID 32960270]; YBX3 (IntAct) [PMID 32960270]; ZBTB48 (IntAct/BioGRID) [PMID 26496610]; ZC3H11A (IntAct) [PMID 32960270]; ZC3H18 (IntAct/BioGRID) [PMID 26382858, 29298432, 29395067, 32960270]; ZC3H8 (IntAct) [PMID 26382858]; ZCCHC8 (IntAct/BioGRID) [PMID 26382858, 26496610, 32960270]; ZFC3H1 (BioGRID) [PMID 29395067]; ZRANB1 (BioGRID) [PMID 35944360].
NCBP2 is in a complex with ACIN1 (CORUM) [PMID 12226669]; ALYREF (CORUM) [PMID 12226669]; AQR (CORUM) [PMID 12226669]; BCAS2 (CORUM) [PMID 12226669]; BUD13 (CORUM) [PMID 12226669]; BUD31 (CORUM) [PMID 12226669]; CACTIN (CORUM) [PMID 12226669]; CD2BP2 (CORUM) [PMID 12226669]; CDC40 (CORUM) [PMID 12226669]; CDC5L (CORUM) [PMID 12226669]; CDK12 (CORUM) [PMID 12226669]; CFAP20 (CORUM) [PMID 12226669]; CIRBP (CORUM) [PMID 12226669]; CPSF6 (CORUM) [PMID 12226669]; CRNKL1 (CORUM) [PMID 12226669]; CTIF (CORUM) [PMID 19648179]; CTNNBL1 (CORUM) [PMID 12226669]; CWC15 (CORUM) [PMID 12226669]; CWC22 (CORUM) [PMID 12226669]; DDX17 (CORUM) [PMID 12226669]; DDX23 (CORUM) [PMID 12226669]; DDX39B (CORUM) [PMID 12226669]; DDX3X (CORUM) [PMID 12226669]; DDX41 (CORUM) [PMID 12226669]; DDX46 (CORUM) [PMID 12226669].
NCBP2 is in a complex with DDX5 (CORUM) [PMID 12226669]; DHX15 (CORUM) [PMID 12226669]; DHX16 (CORUM) [PMID 12226669]; DHX38 (CORUM) [PMID 12226669]; DHX8 (CORUM) [PMID 12226669]; DHX9 (CORUM) [PMID 12226669]; DNAJC8 (CORUM) [PMID 12226669]; EFTUD2 (CORUM) [PMID 12226669]; EIF3B (CORUM) [PMID 19648179]; EIF4A3 (CORUM) [PMID 12226669, 19648179]; ESS2 (CORUM) [PMID 12226669]; HTATSF1 (CORUM) [PMID 12226669]; IGF2BP3 (CORUM) [PMID 12226669]; IK (CORUM) [PMID 12226669]; ISY1 (CORUM) [PMID 12226669]; LSM2 (CORUM) [PMID 12226669]; LSM3 (CORUM) [PMID 12226669]; LSM4 (CORUM) [PMID 12226669]; LSM6 (CORUM) [PMID 12226669]; LSM7 (CORUM) [PMID 12226669]; LUC7L3 (CORUM) [PMID 12226669]; MAGOH (CORUM) [PMID 12226669]; MFAP1 (CORUM) [PMID 12226669]; MOV10 (CORUM) [PMID 12226669]; MTREX (CORUM) [PMID 12226669].
NCBP2 is in a complex with NCBP1 (IntAct/CORUM) [PMID 10786834, 11158589, 11545740, 12226669, 14681455, 15547136 and 3 more]; NUDT21 (CORUM) [PMID 12226669]; PABPC1 (CORUM) [PMID 12226669]; PAXBP1 (CORUM) [PMID 12226669]; PHAX (CORUM) [PMID 10786834]; PLRG1 (CORUM) [PMID 12226669]; PPIE (CORUM) [PMID 12226669]; PPIH (CORUM) [PMID 12226669]; PPIL1 (CORUM) [PMID 12226669]; PPIL2 (CORUM) [PMID 12226669]; PPIL3 (CORUM) [PMID 12226669]; PPM1G (CORUM) [PMID 12226669]; PPWD1 (CORUM) [PMID 12226669]; PRP4K (CORUM) [PMID 12226669]; PRPF18 (CORUM) [PMID 12226669]; PRPF19 (CORUM) [PMID 12226669]; PRPF3 (CORUM) [PMID 12226669]; PRPF31 (CORUM) [PMID 12226669]; PRPF4 (CORUM) [PMID 12226669]; PRPF40A (CORUM) [PMID 12226669]; PRPF6 (CORUM) [PMID 12226669]; PRPF8 (CORUM) [PMID 12226669]; PUF60 (CORUM) [PMID 12226669]; RAN (CORUM) [PMID 10786834]; RBM15 (CORUM) [PMID 12226669].
NCBP2 is in a complex with RBM17 (CORUM) [PMID 12226669]; RBM22 (CORUM) [PMID 12226669]; RBM25 (CORUM) [PMID 12226669]; RBM39 (CORUM) [PMID 12226669]; RBM8A (CORUM) [PMID 12226669]; RNPS1 (CORUM) [PMID 12226669]; SART1 (CORUM) [PMID 12226669]; SF1 (CORUM) [PMID 12226669]; SF3A1 (CORUM) [PMID 12226669]; SF3A2 (CORUM) [PMID 12226669]; SF3A3 (CORUM) [PMID 12226669]; SF3B1 (CORUM) [PMID 12226669]; SF3B2 (CORUM) [PMID 12226669]; SF3B3 (CORUM) [PMID 12226669]; SF3B4 (CORUM) [PMID 12226669]; SF3B6 (CORUM) [PMID 12226669]; SLU7 (CORUM) [PMID 12226669]; SMNDC1 (CORUM) [PMID 12226669]; SMU1 (CORUM) [PMID 12226669]; SNRNP200 (CORUM) [PMID 12226669]; SNRNP27 (CORUM) [PMID 12226669]; SNRNP40 (CORUM) [PMID 12226669]; SNRNP70 (CORUM) [PMID 12226669]; SNRPA (CORUM) [PMID 12226669]; SNRPA1 (CORUM) [PMID 12226669].
NCBP2 is in a complex with SNRPB (CORUM) [PMID 12226669]; SNRPB2 (CORUM) [PMID 12226669]; SNRPC (CORUM) [PMID 12226669]; SNRPD1 (CORUM) [PMID 12226669]; SNRPD2 (CORUM) [PMID 12226669]; SNRPD3 (CORUM) [PMID 12226669]; SNRPE (CORUM) [PMID 12226669]; SNRPF (CORUM) [PMID 12226669]; SNRPG (CORUM) [PMID 12226669]; SNU13 (CORUM) [PMID 12226669]; SNW1 (CORUM) [PMID 12226669]; SPEN (CORUM) [PMID 12226669]; SRRM1 (CORUM) [PMID 12226669]; SRRM2 (CORUM) [PMID 12226669]; SRRT (CORUM) [PMID 12226669]; SRSF1 (CORUM) [PMID 12226669]; SRSF11 (CORUM) [PMID 12226669]; SRSF2 (CORUM) [PMID 12226669]; SRSF3 (CORUM) [PMID 12226669]; SRSF4 (CORUM) [PMID 12226669]; SRSF5 (CORUM) [PMID 12226669]; SRSF6 (CORUM) [PMID 12226669]; SRSF7 (CORUM) [PMID 12226669]; SRSF9 (CORUM) [PMID 12226669]; SYF2 (CORUM) [PMID 12226669].
NCBP2 is in a complex with TCERG1 (CORUM) [PMID 12226669]; TFIP11 (CORUM) [PMID 12226669]; THOC1 (CORUM) [PMID 12226669]; THOC2 (CORUM) [PMID 12226669]; THOC3 (CORUM) [PMID 12226669]; THOC5 (CORUM) [PMID 12226669]; THOC6 (CORUM) [PMID 12226669]; THOC7 (CORUM) [PMID 12226669]; TRA2B (CORUM) [PMID 12226669]; TRIR (CORUM) [PMID 12226669]; TXNL4A (CORUM) [PMID 12226669]; U2AF1 (CORUM) [PMID 12226669]; U2AF2 (CORUM) [PMID 12226669]; U2SURP (CORUM) [PMID 12226669]; UPF3B (CORUM) [PMID 19648179]; USP39 (CORUM) [PMID 12226669]; VIRMA (CORUM) [PMID 12226669]; WBP11 (CORUM) [PMID 12226669]; WTAP (CORUM) [PMID 12226669]; XAB2 (CORUM) [PMID 12226669]; XPO1 (CORUM) [PMID 10786834]; ZNF207 (CORUM) [PMID 12226669].